Organism: Rattus norvegicus
Source: miEAA, GO Annotations indirect mature

microRNAs (1):
- rno-miR-290

microRNA set: alkylglycerophosphoethanolamine phosphodiesterase activity (GO:0047391)
